GO term: interleukin-12 receptor complex
Species: Homo sapiens
Database: Gene Ontology annotations
Description: A protein complex that binds interleukin-12 and that consists of, at a minimum, a dimeric interleukin and its two receptor subunits as well as optional additional kinase subunits.
Identifier: GO:0042022
Synonyms: IL-12 receptor complex
Parent terms: is a plasma membrane signaling receptor complex
Aspect: cellular component
Evidence codes: IDA direct assay; IPI physical interaction

Genes annotated directly (4):
- IL12A (interleukin 12A): part of, IPI PMID:39111304
- IL12B (interleukin 12B): part of, IPI PMID:39111304
- IL12RB1 (interleukin 12 receptor subunit beta 1): part of, IDA PMID:12023369; IPI PMID:39111304
- IL12RB2 (interleukin 12 receptor subunit beta 2): part of, IPI PMID:39111304
